# DEDD

Organism: Homo sapiens
Source: miEAA, NPInter mature

microRNAs (62):
hsa-miR-1207-3p, hsa-miR-124-3p, hsa-miR-1253, hsa-miR-1262, hsa-miR-127-3p, hsa-miR-1292-5p, hsa-miR-132-3p, hsa-miR-1321, hsa-miR-142-3p, hsa-miR-149-3p, hsa-miR-154-3p, hsa-miR-1827, hsa-miR-186-3p, hsa-miR-1909-3p, hsa-miR-1910-5p, hsa-miR-1914-3p, hsa-miR-2110, hsa-miR-212-3p, hsa-miR-302b-3p, hsa-miR-302d-3p, hsa-miR-3119, hsa-miR-3132, hsa-miR-3154, hsa-miR-3179, hsa-miR-3202,
hsa-miR-34b-3p, hsa-miR-374a-3p, hsa-miR-374b-3p, hsa-miR-378a-5p, hsa-miR-378b, hsa-miR-378c, hsa-miR-378d, hsa-miR-378e, hsa-miR-378f, hsa-miR-378h, hsa-miR-378i, hsa-miR-422a, hsa-miR-4257, hsa-miR-4269, hsa-miR-449c-3p, hsa-miR-455-3p, hsa-miR-487a-3p, hsa-miR-491-3p, hsa-miR-495-3p, hsa-miR-506-3p, hsa-miR-509-3p, hsa-miR-511-5p, hsa-miR-520a-3p, hsa-miR-520g-3p, hsa-miR-520h,
hsa-miR-525-3p, hsa-miR-555, hsa-miR-5590-3p, hsa-miR-5688, hsa-miR-580-3p, hsa-miR-589-3p, hsa-miR-608, hsa-miR-609, hsa-miR-615-3p, hsa-miR-92a-1-5p, hsa-miR-92a-2-5p, hsa-miR-940
